Organism: Bos taurus
Source: Gene Ontology annotations
Aspect: biological process
Evidence codes: IEA electronic annotation

Genes annotated directly (1):
- PTPRC (protein tyrosine phosphatase receptor type C): involved in, IEA

Further genes annotated to more specific terms (13):
- CD28 (CD28 molecule)
- PRKD2 (protein kinase D2)
- TRAT1 (T cell receptor associated transmembrane adaptor 1)
- CD81 (CD81 molecule)
- IKBKG (inhibitor of nuclear factor kappa B kinase regulatory subunit gamma)
- NFAM1 (NFAT activating protein with ITAM motif 1)
- CARD11 (caspase recruitment domain family member 11)
- KCNN4 (potassium calcium-activated channel subfamily N member 4)
- CD226 (CD226 molecule)
- TESPA1 (thymocyte expressed, positive selection associated 1)
- CD80 (CD80 molecule)
- NECTIN2 (nectin cell adhesion molecule 2)
- PRKCH (protein kinase C eta)

GO term: positive regulation of antigen receptor-mediated signaling pathway
Any process that activates or increases the frequency, rate or extent of signaling pathways initiated by the cross-linking of an antigen receptor on a B- or T cell.
Identifier: GO:0050857
Synonyms: positive regulation of antigen receptor mediated signalling pathway; up regulation of antigen receptor-mediated signaling pathway; up-regulation of antigen receptor-mediated signaling pathway; upregulation of antigen receptor-mediated signaling pathway
Parent terms: is a positive regulation of signal transduction; is a positive regulation of immune response; is a regulation of antigen receptor-mediated signaling pathway
Regulates: positively regulates antigen receptor-mediated signaling pathway
Child terms with annotated genes: positive regulation of B cell receptor signaling pathway (3); positive regulation of T cell receptor signaling pathway (11)
